Organism: Homo sapiens
Source: Harmonizome dataset TargetScan Predicted Conserved microRNA Targets
Set type: microRNA
Association: target gene-microRNA associations predicted using conserved miRNA seed sequences
Measurement: association by computational motif search

Genes (559):
ITGAV LCE3D AVEN U2SURP GRK2 HSBP1 TMEM64 ZDHHC12 ZDHHC17 MYO9B MINDY2 TIGD2 KLHL5 ATG4A KRTAP26-1 FOXO1 SPRED2 LANCL2 XYLT2 AHSG CSDE1 QRICH1 FZD1 RNF123 MAGI1
PRKAR2A TEAD4 CTNNB1 PTPN7 MAP3K20 SAMD5 SEPTIN2 WFDC6 HOXD1 MAP2 CTTNBP2NL ARAF MYPOP OTUD7A ESR1 KANK1 ALDH1L2 GSPT1 SPIN1 CORO2A GAREM1 HNF4G SENP8 BTBD7 PODXL
JUP TMEM214 KIF16B KCNH8 MAPKAPK3 SLC9A9 NAA20 MAP3K12 ORC6 OSBPL11 DNMBP CAV1 ZBTB22 ANAPC15 KPNA4 SPHK2 SLC2A1 SIPA1L2 PBRM1 CEP164 ZNF608 ZEB1 ZEB2 PARP14 GOLPH3
HEY2 MEOX2 QTMAN ZNF783 VIPR1 MSL3 PAFAH1B1 GPCPD1 TSPAN11 RMND5A TBC1D13 ERO1A RNF185 SCN4B E2F3 TEAD1 ATXN7 PAK6 MAFF CREB5 KIF21A SKP1 GIT2 JARID2 COLQ
ETF1 GNPDA1 CAMK2B ZFAND5 SMG6 CABLES2 TIMP3 PDE7A KIF3C GBGT1 TNIP3 DNM2 BCL7A TMEM161A ZNF436 MTCL1 TMEM248 F9 RAD21 HSF2 EIF5A2 NTRK3 ARPC5L ZNF688 SEH1L
IGSF1 CCSER2 SLC44A1 NT5DC3 MGAT4B TMEM236 EIF4H APPL2 DOCK11 STK39 CCDC85A USP36 BAGE2 TAOK3 BAGE3 RAB33A DPF2 SORBS2 B3GNT2 ITPKB NSD3 ARK2C ITGA10 LOX LDLR
NT5E HOXC10 ABLIM3 PFN2 TLK1 FIGN ANAPC7 CAST LMNA ZNF280B ZBTB44 CD2AP RAB8A EIF4G1 RAB9B TXNDC5 NMNAT2 COL5A2 GPR180 KCTD6 TNPO3 KRAS GOLGB1 RSBN1L UHRF2
ST8SIA3 PCSK1 RAPGEF5 CRY2 C11orf68 SYP PCDH10 GOLT1B TRPC3 GABPA PARD3 AP3B1 HIF1AN NPAS3 SCN2A SCN3A TRAF6 COPS2 BAGE4 HDAC1 KAT6B BAGE5 FAM167A YOD1 EIF5B
AHCYL2 IL1RAPL1 NPLOC4 ARVCF RCC2 DIXDC1 GRIA4 TNK2 CDH22 GATAD2B ZFAND3 SRPRA DLST KCNIP1 ZMYM3 LRCH2 PLXNC1 UBE2K C3orf80 SRL AMPD3 ZNF10 SOX8 RGS7BP TMCC2
HECW2 UBE2G1 SGSM2 SPCS3 UBL3 SORT1 TRIM9 TEX261 THNSL2 SLC2A3 TACC1 SKI CSMD2 TM2D3 MAPK11 SENP2 LMAN2L IGDCC4 TUBB MED12L HNRNPU TFEB GAPVD1 ZNF827 PTK7
PPARGC1B GRAMD2B SRGAP3 NAA30 SLC4A3 RNF144B APP GMEB2 ZDHHC15 TSHZ2 CACNA1E NFYB ERF ANGEL1 CAPRIN1 MEAF6 CHRM1 PIK3R1 ERGIC2 GUCA1A NEK9 MAPK8IP2 ATP8B1 GRM4 ZMYM2
SERPINB6 DIP2B CDH1 SOCS3 VWA5B2 RAB35 FBXO41 FARP1 SNX17 PIK3CD RHOB BAZ2B MTSS1 CPNE6 CHM PPM1G SNX30 SRC ENO4 EI24 ADRA1D ATG9A DUSP4 TMEM250 RAB1A
CNTNAP1 UNK ATOSB LRRFIP1 CREB1 SHANK3 EPDR1 SLC25A25 AQP1 CXXC1 PTPDC1 ZHX2 TENT5A CAPN2 GPR6 TIMM50 GPHN PLEKHA1 ANAPC16 PHF21A CSNK1G3 KANSL1 UBE4B NIPAL2 ACTR1B
PRPF40B TSEN54 DNAJA2 SLC39A10 DEDD TLN1 BRWD1 ETNK2 ESYT1 PLEKHF2 NFIB LDOC1 MLEC LRP4 NACC2 CACNA1B CPLX2 GFAP IRS2 VCP ACO2 ALPK3 KIAA1671 KCNK3 PRR14L
DVL2 ITPR2 TIPE2 GREM1 SEMA3A MYSM1 TCF7L1 PRKCZ PCDH1 PPP1R1B LZTS2 UBE3C MYO18A OPRL1 RNF103-CHMP3 CHMP3 ZNF831 CTDSP2 PABPC1L2B MGAT1 UNC5A MBD2 SLC44A2 PABPC1L2A PDPN
RANBP3 INSR MGRN1 WDFY2 SRSF2 NFIX PIP4P1 ZNF532 BSPRY CSNK1G1 UBFD1 TRAF4 SLC9A1 SORCS2 ABCF1 NR2F2 MARCHF6 BACE1 RFTN1 PDGFB GALNT17 GPX6 MIDEAS ZC3H12A KCMF1
BICD2 TRIM26 RAI14 BRWD3 MARVELD1 PHF2 IGF2BP2 GRIK3 OTUB1 CSNK2A1 WNT5A OPCML DOCK5 NCDN SLC8A2 MFSD6 PARVA KCNN3 MYRF MAP4 CLTC PCNX4 PDAP1 AP3M1 SETD1A
CHST11 MAPKBP1 RIOX2 AKAP6 SNTB2 KLF12 NAA50 PTMS DOC2A ATP1B2 BCL2L11 HSPA12B RELT ARRB1 ZNRF1 GNS SLC29A4 BCL2 NFYA SSR3 TNFSF14 FRMPD4 NFIA MAPKAPK2 DCAF7
USB1 NKIRAS2 ATXN7L1 ROBO2 CNOT6 MAP1A NRAS HMGN2 TENM4 ACVR1B PODN ZNF862 TRPS1 CSRP1 VPS37C PGPEP1 FOXK2 MXD4 XPO4 SLITRK4 LMAN1 PCDH7 BIN1 NICN1 TOMM20
HLF UNC80 MYO5A PRDM16 PCDHA10 PCDHA2 PCDHA3 PCDHA9 PCDHA8 PCDHA5 PCDHAC2 PCDHA11 PCDHA13 PCDHA12 PCDHA6 PCDHA7 PCDHAC1 LARP1 PCDHA4 PCDHA1 FBXL20 RALBP1 BTBD9 PGAP1 ZDHHC21
TCF4 TCF20 NDEL1 CLCN5 SMC1A GATAD2A CNOT6L BEND3 MBNL3 DAGLA NUMBL RFX2 IGFBP2 CDS2 NFASC SEC62 CELF2 STYX PDP1 MYO10 NSD2 ZBTB47 RBM20 IRGQ ZC3H12C
GIT1 MTMR3 IKZF4 ATXN1L RIMS3 CCDC50 PODNL1 JPT2 SPRY3 STX3 MCC ANKRD52 PLXNA2 ATP2B4 GIGYF2 MTSS2 CPM AAK1 CACNG2 ESYT2 DTX3L SDC3 THRB INO80D STK35
MAFG SH3TC2 PEG10 BNC2 WASF2 ADCY1 TRAF3 CYB561D1 KREMEN1

Gene list: hsa-miR-4269
Link: http://www.targetscan.org/cgi-bin/targetscan/vert_70/targetscan.cgi?mirg=hsa-miR-4269
